# chemical compound accumulation: decreased (unsaturated fatty acid)

Organism: Saccharomyces cerevisiae S288C
Source: Saccharomyces Genome Database phenotype annotations

Genes whose perturbation gives this phenotype (1):
- MGA2 (Mga2p): null, classical genetics, iron-deficient conditions, ratio of unsaturated fatty acids to saturated fatty acids decreased during iron deficiency; ratio si PMID:29627385

Parent terms: is a chemical compound accumulation: decreased
